Organism: Rattus norvegicus
Source: miEAA, Cellular miRNAome Highly expressed mature

microRNAs (8):
- rno-miR-10a-5p
- rno-miR-21-5p
- rno-miR-10b-5p
- rno-let-7c-5p
- rno-miR-30a-5p
- rno-miR-92a-3p
- rno-miR-22-3p
- rno-let-7f-5p

microRNA set: Highly expressed in Renal cortical epithelial cell
